# GMP biosynthetic process (GO:0006177)

Organism: Drosophila melanogaster
Source: FlyEnrichr library GO Biological Process GeneRIF Predicted zscore
Set type: genes predicted for the term from their co-expression with genes already linked to it

Genes (80):
- msl-1 (male-specific lethal 1)
- retn (retained)
- pbl (pebble)
- raptor (raptor)
- elg1 (enhanced level of genomic instability 1)
- Sfmbt (Scm-related gene containing four mbt domains)
- Mgtor (Megator)
- sl (small wing)
- ADD1 (ADD domain-containing protein 1)
- Rme-8 (Receptor mediated endocytosis 8)
- shg (shotgun)
- CycA (Cyclin A)
- Nek2 (Nek2)
- Top2 (Topoisomerase 2)
- mbt (mushroom bodies tiny)
- Atg17 (Autophagy-related 17)
- tor (torso)
- egg (eggless)
- Cp190 (Centrosomal protein 190kD)
- Cnot4 (CCR4-NOT transcription complex subunit 4)
- PlexB (Plexin B)
- ed (echinoid)
- Kdm5 (Lysine demethylase 5)
- nito (spenito)
- Cbp80 (cap binding protein 80)
- Cdc6 (Cell division cycle 6)
- Tudor-SN (Tudor staphylococcal nuclease)
- Taf1 (TBP-associated factor 1)
- pea (peanuts)
- SoYb (Sister of Yb)
- Chd1 (Chromodomain-helicase-DNA-binding protein 1)
- l(2)gl (lethal (2) giant larvae)
- Mi-2 (Mi-2)
- dlp (dally-like)
- zld (zelda)
- fwd (four wheel drive)
- Hmr (Hybrid male rescue)
- Ino80 (INO80 complex subunit)
- E(bx) (Enhancer of bithorax)
- fz (frizzled)
- MED24 (Mediator complex subunit 24)
- Top1 (Topoisomerase 1)
- Gug (Grunge)
- CycE (Cyclin E)
- mud (mushroom body defect)
- Topors (Topoisomerase I-interacting protein)
- Delta (delta)
- Tl (Toll)
- Drep2 (DNA fragmentation factor-related protein 2)
- skd (skuld)
- cact (cactus)
- Nup153 (Nucleoporin 153kD)
- smo (smoothened)
- Chro (Chromator)
- lola (longitudinals lacking)
- Mad (Mothers against dpp)
- Ptp69D (Protein tyrosine phosphatase 69D)
- Aps (Aps pyrophosphatase)
- hop (hopscotch)
- mnb (minibrain)
- Spt6 (Spt6)
- ago (archipelago)
- CtBP (C-terminal Binding Protein)
- Apc2 (Adenomatous polyposis coli 2)
- alpha-Cat (alpha Catenin)
- Utx (Utx histone demethylase)
- hang (hangover)
- Cul1 (Cullin 1)
- Cep135 (Centrosomal protein 135kDa)
- chif (chiffon)
- Jarid2 (Jumonji, AT rich interactive domain 2)
- IKKepsilon (I-kappaB kinase epsilon)
- ck (crinkled)
- kis (kismet)
- polybromo (polybromo)
- SuUR (Suppressor of Under-Replication)
- pzg (putzig)
- enok (enoki mushroom)
- ebi (ebi)
- sdk (sidekick)
